Set: TG(16:1(9Z)/20:0/20:4(5Z,8Z,11Z,14Z))[iso6]
Species: Homo sapiens
Database: Harmonizome dataset HMDB Metabolites of Enzymes
Link: http://www.hmdb.ca/metabolites/HMDB05429
Set type: metabolite
Association: protein-metabolite associations by manual literature curation
Measurement: association by literature curation

Genes (30):
- APOC2 (apolipoprotein C2)
- CEL (carboxyl ester lipase)
- CES1 (carboxylesterase 1)
- CPT1A (carnitine palmitoyltransferase 1A)
- CPT1B (carnitine palmitoyltransferase 1B)
- CPT2 (carnitine palmitoyltransferase 2)
- DGAT1 (diacylglycerol O-acyltransferase 1)
- DGAT2 (diacylglycerol O-acyltransferase 2)
- GPAT3 (glycerol-3-phosphate acyltransferase 3)
- LIPA (lipase A, lysosomal acid type)
- LIPC (lipase C, hepatic type)
- LIPE (lipase E, hormone sensitive type)
- LIPF (lipase F, gastric type)
- LIPG (lipase G, endothelial type)
- LPL (lipoprotein lipase)
- MGLL (monoglyceride lipase)
- MOGAT1 (monoacylglycerol O-acyltransferase 1)
- MOGAT2 (monoacylglycerol O-acyltransferase 2)
- MOGAT3 (monoacylglycerol O-acyltransferase 3)
- MTTP (microsomal triglyceride transfer protein)
- P4HB (prolyl 4-hydroxylase subunit beta)
- PLB1 (phospholipase B1)
- PLIN4 (perilipin 4)
- PNLIP (pancreatic lipase)
- PNLIPRP1 (pancreatic lipase related protein 1)
- PNLIPRP2 (pancreatic lipase related protein 2 (gene/pseudogene))
- PNLIPRP3 (pancreatic lipase related protein 3)
- PNPLA2 (patatin like domain 2, triacylglycerol lipase)
- PNPLA3 (patatin like domain 3, 1-acylglycerol-3-phosphate O-acyltransferase)
- PNPLA4 (patatin like domain 4, phospholipase and triacylglycerol lipase)
